Relations of Homo sapiens HSD3B7 in MSigDB transcription factor motif sets, through Pathway Commons

HSD3B7 has its expression controlled by ALX1; CDX2; ETS1; ETS2; GCM1; JUN; MSX1; MYOD1; MYOG; NHLH1; PAX4; PITX2; POU3F2; RELA; REPIN1; SP3; SPZ1; STAT5B; TCF3; TFAP4; TFCP2; TRAF4.